# developmental and epileptic encephalopathy 2

Organism: Xenopus laevis
Source: Alliance of Genome Resources disease annotations
Evidence codes: IEA electronic annotation

A developmental and epileptic encephalopathy characterized by X-linked dominant inheritance of seizure onset in the first months of life, intellectual disability, and poor motor control that has material basis in mutation in the CDKL5 gene on chromosome Xp22.

Associated genes (2):
- cdkl5.S (cyclin dependent kinase like 5 S homeolog): implicated via orthology, IEA based on CDKL5 (Hsa)
- cdkl5.L (cyclin dependent kinase like 5 L homeolog): implicated via orthology, IEA based on CDKL5 (Hsa)

Identifier: DOID:0080467
Synonyms: atypical Rett Syndrome, CDKL5-related; CDKL5-RELATED DISORDER; DEE2; early infantile epileptic encephalopathy 2; EIEE2; ISSX2
Parent terms: is a early infantile epileptic encephalopathy; is a X-linked dominant disease; is a developmental and epileptic encephalopathy; is a Rett syndrome
